Organism: Homo sapiens
Source: Probes & Drugs

Targets (4):
- GRIA2 (glutamate ionotropic receptor AMPA type subunit 2): allosteric modulator
- GRIA3 (glutamate ionotropic receptor AMPA type subunit 3): allosteric modulator
- GRIA4 (glutamate ionotropic receptor AMPA type subunit 4): allosteric modulator
- GRIA1 (glutamate ionotropic receptor AMPA type subunit 1): allosteric modulator

Compound: S 18986
